ptp4a2
Homo sapiens, Harmonizome dataset GeneRIF Biological Term Annotations

protein tyrosine phosphatase type IVA, member 2. The protein encoded by this gene belongs to a small class of the protein tyrosine phosphatase (PTP) family. PTPs are cell signaling molecules that play regulatory roles in a variety of cellular processes. PTPs in this class contain a protein tyrosine phosphatase catalytic domain and a characteristic C-terminal prenylation motif. This PTP has been shown to primarily associate with plasmic and endosomal membrane through its C-terminal prenylation. This PTP was found to interact with the beta-subunit of Rab geranylgeranyltransferase II (beta GGT II), and thus may function as a regulator of GGT II activity. Overexpression of this gene in mammalian cells conferred a transformed phenotype, which suggested its role in tumorigenesis. Alternatively spliced transcript variants have been described. Related pseudogenes exist on chromosomes 11, 12 and 17. [provided by RefSeq, Aug 2010] (NCBI Entrez Gene Database, 8073)

Set type: biological term
Association: gene-biological term associations from literature-supported statements describing functions of genes
Measurement: association by literature curation

Genes (3):
- PTP4A1 (protein tyrosine phosphatase 4A1)
- PTP4A2 (protein tyrosine phosphatase 4A2)
- PTP4A3 (protein tyrosine phosphatase 4A3)
